Organism: Homo sapiens
Source: miEAA, miRTarBase mature

microRNAs (10):
- hsa-miR-10a-5p
- hsa-miR-10b-5p
- hsa-miR-1252-5p
- hsa-miR-192-5p
- hsa-miR-193b-3p
- hsa-miR-215-5p
- hsa-miR-4476
- hsa-miR-4533
- hsa-miR-6876-5p
- hsa-miR-92b-3p

microRNA set: RTKN2
